Organism: Homo sapiens
Source: Harmonizome dataset GO Biological Process Annotations 2015
Set type: biological process

Genes (207):
ACVRL1, ADD1, ADGRA2, ADGRB1, ADGRB2, ADGRB3, ADM, ADM2, AGGF1, AGT, ALOX12, AMOT, ANGPT2, ANGPT4, ANGPTL3, ANGPTL4, ANXA3, APOH, AQP1, ASB4, BMP4, BMP7, BRCA1, BTG1, C3,
C3AR1, C5, C6, CAMP, CCBE1, CCL11, CCL2, CCL24, CCR2, CCR3, CD34, CHI3L1, CIB1, CMA1, CNMD, COL4A2, COL4A3, CRHR2, CTNNB1, CTSH, CX3CL1, CX3CR1, CXCL10, CXCL13, CXCL8,
CXCR2, CYP1B1, CYSLTR1, CYSLTR2, DAB2IP, DDAH1, DLL4, ECM1, EFNA1, EGLN1, EGR1, EMP2, ENPP2, EPHA1, EPHA2, ERAP1, ERBB2, ETS1, F3, FASLG, FGF1, FGF16, FGF18, FGF2, FLT1,
FOXC1, FOXC2, FOXO4, GATA2, GATA4, GATA6, GDF2, GHRL, GREM1, GTF2I, HDAC5, HDAC7, HDAC9, HEY1, HEY2, HGF, HHEX, HIF1A, HIF1AN, HIPK1, HIPK2, HMOX1, HOXA5, HRG, HSPB1,
HTATIP2, HYAL1, ID1, IL17F, IL1A, IL1B, IL6, ISL1, ITGB1BP1, ITGB2, KDR, KLF4, KLK3, KRIT1, KRT1, LRG1, MAP2K5, MAPK7, MMRN2, MTDH, MYDGF, MYOCD, NF1, NODAL, NOS3,
NOTCH1, NPPB, NPR1, NR2E1, OPTC, PDCD10, PDCD6, PDCL3, PDE3B, PDGFA, PDGFB, PF4, PGF, PIK3R6, PLCG1, PLXND1, PML, PPP1R16B, PRKCA, PRKCB, PRKD1, PRKD2, PROK1, PTGIS, PTGS2,
PTK2B, PTPRM, RAMP2, RAP1A, RAPGEF2, RAPGEF3, RGCC, RHOB, RLN2, RNH1, ROCK1, ROCK2, RRAS, RUNX1, SASH1, SEMA3E, SEMA4A, SEMA5A, SERPINB7, SERPINE1, SERPINF1, SFRP1, SFRP2, SP100, SPARC,
SPHK1, SPINK5, SRPX2, STAB1, STAT1, SULF1, TBXA2R, TEK, TGFBR2, THBS1, THBS2, THBS4, TIE1, TMEM100, TMIGD2, TNFAIP3, TNFRSF12A, TNFRSF1A, TNMD, TSPAN12, TWIST1, UTS2, UTS2R, VASH1, VASH2,
VEGFA, VEGFC, WARS1, WNT4, WNT5A, WT1, XDH

Gene set: regulation of vasculature development
Any process that modulates the frequency, rate or extent of vasculature development. (Gene Ontology, GO_1901342)
Link: http://amigo.geneontology.org/amigo/term/GO:1901342
